# mmu-miR-3077-3p

Organism: Mus musculus
Source: Enrichr library miRTarBase 2017
Set type: experimentally supported targets of a microRNA
Resource: http://mirtarbase.mbc.nctu.edu.tw/

Genes (10):
Arpc4, Gas2l3, Ggps1, Ikbkg, Marchf5, Ncoa7, Ppp1r16b, Sfxn4, ZNF3, ZNF839
